# thiazole biosynthetic process

Organism: Candida albicans SC5314
Source: Gene Ontology annotations
Aspect: biological process
Evidence codes: IBA biological aspect of ancestor

The chemical reactions and pathways resulting in the formation of a thiazole, a five-membered heterocyclic ring structure containing a sulfur in the 1-position and a nitrogen in the 3-position.

Genes annotated directly (1):
- THI4 (thiamine thiazole synthase): involved in, IBA

Identifier: GO:0052837
Synonyms: thiazole anabolism; thiazole biosynthesis; thiazole formation; thiazole synthesis
Parent terms: is a sulfur compound biosynthetic process; is a thiazole metabolic process
